microRNA set: NONHSAG036100
Species: Homo sapiens
Database: miEAA, NPInter precursor

microRNAs (1):
- hsa-mir-320a
